Organism: Rattus norvegicus
Source: Alliance of Genome Resources disease annotations
Evidence codes: IEA electronic annotation

Associated genes (2):
- Apc (APC regulator of WNT signaling pathway): implicated via orthology, IEA based on Apc (Dme), Apc2 (Dme)
- Apc2 (APC regulator of WNT signaling pathway 2): implicated via orthology, IEA based on Apc (Dme), Apc2 (Dme)

Disease: gastrointestinal adenoma
Identifier: DOID:4147
Synonyms: GI adenoma
Parent terms: is a gastrointestinal system benign neoplasm; is a adenoma
